Phenotype: Sertoli cell-only phenotype
Species: Homo sapiens
Database: Human Phenotype Ontology gene annotations
Description: A histological phenotype observed on testicular biopsy in which only Sertoli cells line the seminiferous tubules of the testis.
Identifier: HP:0034299
Parent terms: is a Abnormal testis morphology

Genes with this phenotype in their diseases (2):
- ZSWIM7 (zinc finger SWIM-type containing 7): spermatogenic failure 71 (OMIM:619831, 2/2)
- SOHLH1 (spermatogenesis and oogenesis specific basic helix-loop-helix 1): spermatogenic failure 32 (OMIM:618115, 2/2)
